CHUK (component of inhibitor of nuclear factor kappa B kinase complex)
Homo sapiens, KEA3, HIPPIE library

Content: binding partners from HIPPIE

Interacting proteins (169):
IRF5, NTRK1, SRPK2, TRIM22, NLRP2, ELAVL1, MAGED1, MAP3K11, TRAF3IP2, EP300, PSMD9, CLTC, CUL1, RIPK1, CSF2RA, TAX1BP1, PPM1B, COMMD7, SMAD3, TPX2, MAP3K3, CFTR, TNFRSF1A, PPP1CA, IRS1,
RPL27, PRKCD, TAB2, RICTOR, NFKB2, CLU, DHX29, EEF1A2, IRF7, SHC4, NR2C2, NOTCH3, RIPK2, CD40, HSP90AB1, CSNK2A1, NEK4, TRPC4AP, ATR, PRKCB, SMAD2, EGLN3, ERBIN, PRKCI, CDC37,
GLI1, BCL3, PEBP1, MAP3K8, AURKA, SPATA2, KLHL21, COPS5, CHUK, CTNNB1, USP18, TP53, MYC, BCL10, CREBBP, PSG1, PIAS1, SRC, TUBA3C, CASP8, CHEK1, IFIT5, MAP3K4, TRAF6, HTT,
PYCARD, ATG16L2, CSN3, FKBP5, PRKCQ, IKBKE, HSP90AA1, NCOA3, MYO1D, PAF1, TANK, NLRP4, NCOR1, ELP1, CAPZA1, TNFRSF1B, PPP2CA, NEDD8, DCUN1D5, NFKBIE, RPTOR, NFKBIA, MTOR, CDC73, HSPB1,
CDC40, MYH14, AKT1, AKT2, EIF2AK2, TGFBR1, STAP2, MYL6, TRAF2, UBE2I, PRKDC, TP73, IKBKB, SASH1, STUB1, MYH9, CKAP4, TNIP2, SHARPIN, CARD11, SNRPN, HNRNPA1, PAX8, ESR1, ACTG1,
MAVS, RNF8, KEAP1, PICALM, HSPA9, TRADD, CNTN2, TUBB4A, TNFAIP3, NFKBIB, MAP3K1, FANCA, FOXO3, BCL2, LRRC14, XPO1, MYL12A, NFKB1, TRAF4, RELA, NCOR2, NLRC5, DUS1L, IKBKG, TRAF1,
MAP3K14, ARRB2, BTRC, SRPK1, TNF, MYH10, PKM, IRAK1, PTPN11, CDKN1B, UBE2E3, RELB, PRKCA, MAP3K7, CUEDC2, UBE2N, TPM3, DHX40, AMBRA1
